ELF1
Homo sapiens, Enrichr library Transcription Factor PPIs

Set type: proteins that physically interact with the named protein or belong to its complex

Genes (45):
- ACO1 (aconitase 1)
- ADGRE1 (adhesion G protein-coupled receptor E1)
- BUB1 (BUB1 mitotic checkpoint serine/threonine kinase)
- CDC73 (cell division cycle 73)
- CDK1 (cyclin dependent kinase 1)
- CHD1 (chromodomain helicase DNA binding protein 1)
- COG6 (component of oligomeric golgi complex 6)
- CSF1 (colony stimulating factor 1)
- ELP2 (elongator acetyltransferase complex subunit 2)
- FOXP3 (forkhead box P3)
- HMGA1 (high mobility group AT-hook 1)
- HMGB1 (high mobility group box 1)
- HOXC13 (homeobox C13)
- JAK2 (Janus kinase 2)
- LEO1 (LEO1 component of Paf1/RNA polymerase II complex)
- LSM1 (LSM1 homolog, mRNA degradation associated)
- MED1 (mediator complex subunit 1)
- MED4 (mediator complex subunit 4)
- MLC1 (modulator of VRAC current 1)
- NAB2 (NGFI-A binding protein 2)
- NFKB1 (nuclear factor kappa B subunit 1)
- NFYA (nuclear transcription factor Y subunit alpha)
- NFYB (nuclear transcription factor Y subunit beta)
- ORC2 (origin recognition complex subunit 2)
- ORM2 (orosomucoid 2)
- PCF11 (PCF11 cleavage and polyadenylation factor subunit)
- PLCG1 (phospholipase C gamma 1)
- PPA2 (inorganic pyrophosphatase 2)
- PSEN1 (presenilin 1)
- RAE1 (ribonucleic acid export 1)
- RB1 (RB transcriptional corepressor 1)
- REL (REL proto-oncogene, NF-kB subunit)
- RTF1 (RTF1 homolog, Paf1/RNA polymerase II complex component)
- SDC1 (syndecan 1)
- SEC63 (SEC63 protein translocation regulator)
- SIRT5 (sirtuin 5)
- SP1 (Sp1 transcription factor)
- SRF (serum response factor)
- SUMO2 (small ubiquitin like modifier 2)
- TAF12 (TATA-box binding protein associated factor 12)
- TAF5 (TATA-box binding protein associated factor 5)
- TPK1 (thiamin pyrophosphokinase 1)
- UBC (ubiquitin C)
- VMA21 (vacuolar ATPase assembly factor VMA21)
- VPS72 (vacuolar protein sorting 72 homolog)
